Organism: Rattus norvegicus
Source: miEAA, GO Annotations indirect mature

microRNAs (2):
- rno-miR-133a-5p
- rno-miR-203a-3p

microRNA set: eyelid development in camera-type eye (GO:0061029)
